GO term: sensory perception of taste
Species: Gallus gallus
Database: Gene Ontology annotations
Description: The series of events required for an organism to receive a gustatory stimulus, convert it to a molecular signal, and recognize and characterize the signal. Gustation involves the direct detection of chemical composition, usually through contact with chemoreceptor cells. This is a neurological process.
Identifier: GO:0050909
Synonyms: gustation; sense of taste; taste; taste perception
Parent terms: is a sensory perception of chemical stimulus
Child terms with annotated genes: detection of chemical stimulus involved in sensory perception of taste (9); sensory perception of bitter taste (7); sensory perception of sour taste (2); sensory perception of sweet taste (4); sensory perception of umami taste (4)
Aspect: biological process
Evidence codes: IEA electronic annotation

Genes annotated directly: involved in, IEA (8):
CALHM1 CALHM3 CD36 GNG13 LOC101747503 TAS1R3 TAS2R40 TAS2R7

Further genes annotated to more specific terms (8):
A0A8V0YAN8, ASIC2, FFAR4, GNAT2, GNAT3, PKD2L1, RTP2, TAS1R1
